Organism: Homo sapiens
Source: miEAA, miRTarBase mature

microRNAs (30):
- hsa-miR-612
- hsa-miR-6503-5p
- hsa-miR-1285-3p
- hsa-miR-3165
- hsa-miR-4695-5p
- hsa-miR-548v
- hsa-miR-6721-5p
- hsa-miR-4527
- hsa-miR-4297
- hsa-miR-5001-3p
- hsa-miR-4279
- hsa-miR-140-3p
- hsa-miR-346
- hsa-miR-6880-5p
- hsa-miR-1260a
- hsa-miR-326
- hsa-miR-5581-5p
- hsa-miR-3187-5p
- hsa-miR-6860
- hsa-miR-4717-3p
- hsa-miR-8071
- hsa-miR-188-3p
- hsa-miR-4486
- hsa-miR-4736
- hsa-miR-5189-5p
- hsa-miR-1260b
- hsa-miR-378g
- hsa-miR-3156-3p
- hsa-miR-4643
- hsa-miR-330-5p

microRNA set: STUM
